# Ras GTPase binding (GO:0017016)

Organism: Caenorhabditis elegans
Source: WormEnrichr library Coexpression Predicted GO Molecular Function 2018
Set type: genes predicted for the term from their co-expression with genes already linked to it

Genes (200):
abts-3, ace-2, acr-5, aex-3, amt-3, B0198.3, C24A8.6, camt-1, cca-1, ccb-1, cccp-1, ceh-14, cest-19, cest-26, cfi-1, cha-1, che-3, che-7, cho-1, ckk-1, ckr-2, clip-1, cmk-1, cpna-5, cst-2,
daf-19, daf-2, daf-3, daf-37, daf-4, daf-8, dep-1, dgk-1, dkf-2, dlk-1, dnbp-1, dop-1, dop-2, dop-3, dop-5, dop-6, dyn-1, eat-4, eat-6, egl-19, egl-2, egl-21, exc-7, exp-2, F10E7.9,
F21D12.3, flp-1, gap-1, gar-1, gar-2, gbb-1, gbb-2, gck-4, gem-1, glc-3, glr-1, glr-3, glr-5, gnrr-4, gpa-7, gpcp-1, H10E21.5, hda-4, hgap-2, hif-1, ida-1, inx-1, inx-10, ipla-2, jnk-1,
K11H12.9, kcc-2, kcnl-1, kcnl-2, kcnl-3, kin-2, kin-29, klc-2, klp-4, kvs-3, lgc-39, lgc-4, lgc-46, lgc-50, lgc-56, lgc-58, lim-4, lin-14, lrk-1, lron-14, M03C11.1, madd-2, magi-1, mapk-15, marc-5,
mca-3, mec-1, mec-4, mgl-2, mgl-3, mlk-1, mrp-6, ncx-4, nep-2, nhl-2, nhr-6, npr-16, npr-18, npr-28, npr-3, nsf-1, osm-3, pac-1, pag-3, par-1, pde-1, pde-4, pde-6, pdfr-1, pef-1,
pezo-1, phkb-1, pifk-1A, pitp-1, pkc-1, plc-1, plx-1, pmr-1, ptl-1, ptp-3, rab-3, rpm-1, sad-1, sbt-1, scd-2, seb-3, ser-3, set-16, shl-1, shw-1, slo-1, slo-2, sma-9, snt-4, ssl-1,
stn-1, sulp-1, syd-1, T04C9.1, tag-180, tax-6, tba-5, tbc-16, tbc-8, tmc-1, tom-1, tpa-1, trk-1, trp-1, trp-2, tub-2, twk-17, twk-39, tyra-3, ubc-17, ubc-21, unc-10, unc-103, unc-104, unc-11,
unc-13, unc-14, unc-16, unc-18, unc-2, unc-25, unc-31, unc-32, unc-36, unc-43, unc-49, unc-51, unc-53, unc-58, unc-63, unc-68, unc-7, unc-73, unc-77, unc-80, unc-9, vab-1, vab-10, zfh-2, zfp-1
